Organism: Homo sapiens
Source: Enrichr library Rare Diseases AutoRIF Gene Lists
Set type: genes associated with a disease
Resource: https://amp.pharm.mssm.edu/geneshot/

Genes (52):
AIDA, VIP, BAD, BAX, HIRA, ASL, NODAL, SRI, AGA, LAT, TGFBR1, C6, SAG, PKD2, ADO, ECD, BCR, SMAD3, MAL, RAN, AVP, POLE, MOK, FBN1, ANG,
ACTA2, MARCO, STS, BOLL, PTS, KY, SCD, COIL, EDA, FHL1, INHA, ARC, MAK, INA, REN, APCS, PAH, FLNA, HLA-B, AAAS, TGFBR2, CAD, MARS1, KIN, CRP,
CHIA, PIR

Gene set: Aneurysm of sinus of Valsalva
